Compound: ABIETIC ACID
Species: Homo sapiens
Database: Probes & Drugs

Targets (7):
- LMNA (lamin A/C): biochemical pActivity 5.7
- PDK1 (pyruvate dehydrogenase kinase 1): biochemical pActivity 4.7
- PDK2 (pyruvate dehydrogenase kinase 2): biochemical pActivity 4.7
- PDK3 (pyruvate dehydrogenase kinase 3): biochemical pActivity 4.7
- PDK4 (pyruvate dehydrogenase kinase 4): biochemical pActivity 4.7
- SLCO1B1 (solute carrier organic anion transporter family member 1B1): cellular pActivity 5.7
- SLCO1B3 (solute carrier organic anion transporter family member 1B3): cellular pActivity 5.34
